microRNA set: pristanoyl-CoA oxidase activity (GO:0016402)
Species: Mus musculus
Database: miEAA, GO Annotations indirect mature

microRNAs (1):
- mmu-miR-26a-5p
